Organism: Homo sapiens
Source: DIANA-TarBase v9

Targets supported by Luciferase Reporter Assay (1):
- CDKN1A (cyclin dependent kinase inhibitor 1A)

Targets supported by PAR-CLIP (1):
- LOC128125822 (uncharacterized LOC128125822)

microRNA: hsa-miR-572
